# negative regulation of growth hormone receptor signaling pathway

Organism: Mus musculus
Source: Gene Ontology annotations
Aspect: biological process
Evidence codes: IDA direct assay; IEA electronic annotation; IMP mutant phenotype; ISO sequence orthology

Any process that decreases the rate, frequency or extent of the growth hormone receptor signaling pathway. The growth hormone receptor signaling pathway is the series of molecular signals generated as a consequence of growth hormone receptor binding to its physiological ligand.

Genes annotated directly (3):
- Gdf15 (growth differentiation factor 15): involved in, IDA PMID:28572090
- Leprot (leptin receptor overlapping transcript): involved in, IEA; ISO
- Socs2 (suppressor of cytokine signaling 2): involved in, IMP PMID:12040024; IMP PMID:15690087; ISO

Genes annotated directly: acts upstream of or within, ISO (4):
- Cul5 (cullin 5)
- Ghr (growth hormone receptor)
- Jak2 (Janus kinase 2)
- Rnf7 (ring finger protein 7)

Identifier: GO:0060400
Synonyms: negative regulation of growth hormone receptor signalling pathway
Parent terms: is a negative regulation of signal transduction; is a regulation of growth hormone receptor signaling pathway
Regulates: negatively regulates growth hormone receptor signaling pathway
